MEF2B (myocyte enhancer factor 2B)
Homo sapiens, ChIP-Atlas target genes

Method: ChIP-seq peaks within 1 kb of the transcription start site, averaged over public experiments; at most 1,000 genes are listed

Genes ranked by mean peak score (1000):
TRIM38, LOC645177, LINC02909, CCDC59, HDAC9, TMED1, DEPP1, MS4A1, DNAJB2, MAD2L1BP, GTPBP2, MDM2, FSD2, CCL3, PPP1R15A, ZC3H4, TOMM40, BTRC, PNRC1, SP2, NFX1, ABCB4, CD53, FNBP4, RAPGEF6,
TACC1, ZNF85, FMO4, ARHGEF2, ZNF614, DNM2, MEF2A, MAP1LC3B2, PM20D2, ISG15, CCM2, NR4A1, SLC2A5, IL4I1, CCNB1IP1, PRRT2, ZBED5, RGL2, WEE1, TOR4A, NUDT5, CDC123, BAX, MAST2, CCNL1,
EGR2, TSLIG1, GPER1, PAM, SHOC2, HSPB1, PDCL3, MEF2C, CSK, CCL3L3, CCL3L1, DGKD, KAT5, TXNDC9, EIF5B, HMGA1, DBNDD1, KLHL5, STX4, TMEM37, ABLIM1, UHRF2, MLEC, FAM204A, C5orf15,
ASB2, ATP2C1, CCDC28A, TLE4, DYNLL1, POMP, SLC44A2, RPAIN, NUP88, YTHDF2, RPS6KA1, FOXP1, POLD4, C11orf24, BIRC3, LY9, IL6ST, IL7, CD79A, C10orf105, TMEM259, TMEM131, GABARAPL2, WDR74, SDE2,
PTPN13, FYN, SBNO1, PMVK, CLDN12, GRPEL2, CD40, FCRLA, ABCD2, PARP1, RBM47, NSMCE3, TEPSIN, NDUFAF8, ZNF608, NADK, CD180, RANBP3L, PALLD, LDB3, GEMIN7, NEURL2, CTSA, RABGAP1L, KLF6,
MRPL38, CDV3, RNF103-CHMP3, RMND5A, PSMA6, CDK14, PTK2, SLAMF1, DOK3, TMEM229B, PNOC, DYNC2I1, ANK1, RGS3, ZNF398, DSTN, CNPY3, DBP, CYBC1, ETFA, PLEKHG1, RHOB, CD79B, MICAL1, LAT2,
NUP155, LNPEP, SYNE1, CCL4L2, TXNDC11, TRAPPC2, OFD1, IDI1, TNFRSF17, NPIPB2, PRRT1, PPT2, CD19, SIPA1, JUN, TXNRD1, BZW2, LPAR5, NFATC4, CTSC, TRMT1, TLR1, GPR18, PCNP, DAG1,
TMEM42, PXMP4, SHLD1, EEF2, TCTA, RHOA, NR3C1, MS4A7, EBI3, YARS1, LMO2, ZNF24, KCNN3, ANKRD40, NEUROG2, LY86, GHRL, RIC1, NEK6, MED16, AGAP11, POU2F1, TMX4, LOC283710, IRF8,
RPL11, BANK1, CALHM5, ANK3, TXNDC17, KIAA0753, SLC49A4, HSPBAP1, DUSP12, LCK, NRM, MAP4K1, EIF3K, CHD1L, AKR1B1, RAP2B, HSDL2, CRY2, SLC39A14, NCF1, R3HCC1, NFAM1, GSN, TTC8, CD164,
C2orf42, PTAFR, SLC33A1, MARCHF7, GH1, IDUA, PARP2, RNF43, LMNA, SLC39A8, CLIC4, PLOD2, HTR3A, SMIM14, COMMD8, DACT3, ATF6, DENND4B, SERF2, ELL3, CCL4, NAGLU, ARNT, GSTM4, SSH2,
EGR1, PAGR1, PTCH1, SH3BP4, NREP, HOMEZ, KLHL14, RAD52, OXR1, MCCC1, SLC2A12, PARP8, PLGRKT, DEF8, COMMD1, CCT4, TSPAN12, CHRNA6, FCER2, TRIM33, CDC73, MYBPHL, H2BC5, ACADM, SUN1,
PRSS23, COX14, GET4, ARHGEF7, PRELID3A, CPNE5, LRRC14B, EIF3F, SH3GLB1, SPG21, IRAG2, GPSM3, CFAP276, YBX3, GNGT2, ABI3, PMAIP1, CYB561A3, C16orf54, GLRX5, TFAM, OSCP1, UQCC6, ARID3A, ABHD12,
TBC1D22A, PLCXD2, IKZF3, SPRED2, MCM6, PLCB4, MNS1, C15orf62, GUCY1B1, LRRC56, PRDM15, RABEP2, MTMR6, MAK, SELENOI, ADGRF3, PRMT1, TRAF6, RAG1, KIAA0319, RHEB, GGA1, HCFC2, GLT8D2, ZCCHC8,
PDE4D, IQSEC1, AIRIM, ARHGAP17, RAD23B, SEC14L1, GUCY1A1, AHCYL2, HEMGN, KLHL38, MBD2, HOXB3, CMC2, TXLNB, VNN2, DUSP22, P2RY12, SLC17A5, ST8SIA4, RCOR1, NIBAN3, TPP1, BABAM1, LAMP3, CCDC146,
MRPS30, UBE2T, BRIX1, RNF14, KLF7, SPATA22, COMMD3-BMI1, COMMD3, CD48, MIOS, LUC7L2, FMC1-LUC7L2, FMC1, RPS11, ST6GAL1, IFI6, CASP7, CCL5, RIPOR2, CD1A, TMBIM1, TLN1, CREB3, RAB4B, KCNJ1,
FTH1, MCOLN2, RB1, PRPSAP2, PCGF1, DENND4A, ITPR1, ZNF561, NT5C3A, TRIB1, SDAD1, FAM76B, CEP57, PAXBP1, ASAH1, ITGAL, STPG2, NIPA2, ZBTB26, STEAP3, KNL1, GCSAM, RCAN2, NUP62CL, DNAAF6,
BIN2, GLYATL2, PPM1A, TBL1X, CTU1, PARVB, GP1BB, FGF1, ZNF215, ZNF143, PLA2G4C, NACA, CYTIP, VIRMA, DYRK1B, CDK4, PEA15, CAP1, RDM1, RPL21, CDK12, RCC1, STAP1, ARHGAP45, SMG6,
HLA-DOB, SRRM2, NRCAM, RPN2, MROH8, METTL21A, SMARCD3, HMGB1, ELF1, SUSD3, CSRNP1, ICAM2, NSD2, TFRC, SPRY2, MMD, SIDT2, SF3B3, COG4, CD74, STIM2, PIK3CG, DUSP6, ITGB3BP, EFCAB7,
PROSER3, HSPB6, SVIL, POLG2, CD86, E2F5, PLS1, SLC3A2, TEF, WHR1, DXO, BPGM, ARHGAP25, NAA25, TXNL4A, RBFA, CCNI, ZNF296, MAP2K5, PSMC3IP, ADARB2, SIDT1, GBA1, SKAP2, SDCBP2,
TCP11L2, PISD, FGR, TLE3, HOMER1, ANKRD1, SCD, ZNF367, SHCBP1, DRC8, POU2AF1, MAPK8, NAPSA, SPN, PER2, HLA-DMB, DHRS9, RASGRP2, JCHAIN, FBXO46, RANBP9, LRP10, NHEJ1, SLC1A1, MRPL1,
ZNF436, SHROOM3, SEPTIN7, PPAN, EIF4G2, WDR93, PEX11A, ZEB1, TRAF3IP3, FAAP20, SYT5, PRKAB2, ARSG, PALB2, DCTN5, KLHL20, TLDC2, TBC1D13, MTRNR2L2, MIMS2, TMEM63A, CD300A, MFSD6, CNR2, KCTD15,
RIPOR3, TMEM130, LIMD2, SLC35D1, LY96, ACOT9, BMPR1A, TTI2, CFLAR, PYHIN1, FABP3, CCDC91, CTR9, LRRC8B, H3-3B, UNK, KMO, GRHPR, TNFAIP8, ILF2, RNASEH2B, SSBP1, TIPARP, KANK1, FCHO1,
PHTF2, SMC3, MRPS18C, HELQ, KDM5D, CALM2, PRND, MTPN, LUZP6, LSMEM1, ZFAND5, PEX3, CLIC1, ADAT2, OSBPL9, GALNT10, ITPKB, REEP6, PCSK4, ARIH1, SOX12, PTPRC, RGS1, AK4, TBX3,
TRNAU1AP, DENND3, BRPF3, MAP3K10, CTTN, MIA2, IFRD1, PICALM, RFFL, ABCG1, LZTS2, NFKBIL1, ATP6V1G2, TAF1D, BKGD, SMDT1, AMOTL2, MKLN1, DAZAP1, RASSF2, MORC3, IFNAR2, TXNIP, USPL1, TASL,
RCAN1, APBB1IP, PRDM10, HERPUD1, GIMAP8, ANXA6, PIK3R1, ELK4, C12orf57, ACSL1, FOXN2, RUNDC1, PTGES3L-AARSD1, PTGES3L, FOXO1, PGM2, FRMD4A, LYSMD2, LSP1, PPP1R18, MTHFD1, COA6, MAST4, SHPRH, GLRX,
TM9SF1, TFR2, DNAJB4, RHOG, PITPNB, ST3GAL1, H1-4, UBAP2, SLC39A1, CREB3L4, FLI1, MBD6, PKN2, COL13A1, BCAS4, TMEM9, EXOC5, AP5M1, KLF5, NSUN6, BTLA, ARL5B, LGR6, SIRT4, EIF1AD,
BANF1, FAM81A, WBP2, NPAS4, CGAS, PKN1, ZFYVE26, TAF13, NPTN, FPGS, AHI1, RTL8B, ATAD2, HSPA4L, STX7, COQ7, CD28, ZNF831, MAP3K7CL, CHCHD3, CNTRL, KDM3A, CBLL1, ZEB2, CLTC,
POLI, MACROD1, CUEDC1, ATAD1, ZMAT2, WDR3, GDAP2, BEST3, PILRA, LSM14B, PTBP1, KLHL24, FAM43A, MEF2D, PEX5, KCNMB3, ZBTB20, TNRC6B, PPP1R21, LRRK2, FEZF1, SRSF10, SP140, SP110, RAB38,
TIMM44, SNRPD2, QPCTL, RFX5, HBP1, CD72, PDK1, PCBP2, PHF3, ATP6V1G1, MPC2, DCAF6, HHIP, MAPK14, TYROBP, TTC21A, GORASP1, SMAP2, PAN2, MTRNR2L8, TM9SF3, BRI3BP, VDAC3, KMT5B, ZNHIT6,
BRD2, RIGI, SYCE2, NAV2, U2AF2, NAALAD2, RTF2, NUDT7, ARHGEF18, MYBL1, MND1, MTF2, UBN2, RTN3, CAND2, SLC25A30, BMERB1, SH3PXD2A, FLCN, ALOXE3, MVB12A, ACYP2, NCF4, FNDC11, C5orf46,
NEDD9, HILPDA, LIPH, PLEC, ABCA7, USF1, GALK1, REM2, RTN2, MS4A8, PES1, LRRC17, MCUB, ZDHHC4, EFCAB6, ST6GALNAC4, PILRB, BATF2, LBR, MRTFA, IRF5, DCUN1D5, TBPL1, LGALS8, PRKAB1,
EVI2B, PRRG4, ATP1A1, UNC13D, PADI2, IDH1, SKP2, LMBRD2, ANKRD13D, TNFRSF14, TET3, MBNL1, RNF41, SNX15, DCT, NFKBIZ, SLC16A11, P4HB, SIPA1L1, SH2D4B, WBP4, UBE2D3, ZNRF3, CXCL11, SMAD7,
ZNF207, PLCL2, SGCE, PEG10, CCNT1, NRXN3, DHRS3, SLC22A11, GBF1, USP53, TREX1, SYT11, PSMG2, CEP76, RPL8, PLAUR, ABHD17C, CDKN2AIP, N4BP2L2, DDR1, NDUFAF3, DALRD3, WDR37, ACKR3, DBT,
RUFY3, RHEX, GBE1, TLR5, ETFBKMT, IQGAP2, INSC, RPS29, CREB5, MRM1, FGD2, ASPH, ZNRD2, TRABD, NHLRC2, DCLRE1A, CPN2, M6PR, KLRG1, SMPD3, DMPK, SP100, NTMT2, INPP4B, ACAP2,
PARL, WDR81, ZZEF1, CYB5D2, GPR137, BST2, TMEM127, LAMC1, FHL1, ATP2A3, SHC4, PRICKLE1, AMACR, NME1-NME2, NME1, FARP1, PIK3CA, BLOC1S5, MACIR, PHB2, ZNF732, HES4, APAF1, UPF2, IPO11,
TAP1, SLC25A45, PSMB9, PLPBP, MYO1C, DOCK10, ASPSCR1, KRTAP16-1, SMARCC1, HIRIP3, NDUFS7, DOCK8, PI4KB, POLDIP3, TMEM18, PDCD1, ADO, FRA10AC1, ECH1, DAPP1, CMTM6, SLC41A1, BLNK, GABARAPL1, PA2G4,
CBFB, AIG1, MYOM2, TTC9, CDK17, PIP4K2A, BATF3, PIH1D1, GTF2A1, LIMS1, PDXP, ACTB, SELPLG, IFT38, CLTA, KCNMB4, MPEG1, MAGEF1, ISG20, SETDB2, PLD6, LZTFL1, TAGAP, CSH1, TMBIM4,
SHF, LMBR1, SYNGR4, TLR4, C2orf69, TUBA1B, SERTAD4, NUDT17, ZNF605, MTA3, MREG, TOM1, ZNF408, XPR1, ARHGAP1, ITPRIP, TMCC1, LAMP1, IFNLR1, KLRC2, PDE4A, WNT2B, PRKAG2, TMEM156, SUPT20H,
ACTR2, MAP2K7, ZNF45, ELAPOR1, POLR3E, AFF3, MAP3K8, RPL6, INSR, TBC1D9, KAZN, MRE11, ANKRD49, SIK3, LRRC42, IFT25, ALOX5AP, SDR39U1, LOC112694756, CHCHD5, DNAI3, NUF2, BDNF, NR1D1, CYB561D1,
NSUN3, DHFR2, SRBD1, RFX1, NCKAP5L, TLR9, VRK2, CGGBP1, PSMC3, RFLNA, PNO1, MICU2, IL12RB1, CD38, LRP6, MIER1, DNAI4, SYPL1, CS, LMOD1, SLC35A5, ATG3, RAB31, ERCC6L2, YPEL1
